Organism: Homo sapiens
Source: Harmonizome dataset Pathway Commons Protein-Protein Interactions
Set type: interacting protein
Association: protein-protein associations from low-throughput or high-throughput protein-protein interaction data
Measurement: association by data aggregation

Genes (59):
ABCC2 ACO2 AIP APOA1 ATP5F1A ATP5F1B ATP5MC1 ATP5PB ATXN1 BAG6 BAX BCL2 BCL2L11 BCS1L CANX CDC73 CEP126 CS CYC1 DHFR DYNLL1 ELAVL1 FEZ1 HAP1 HSPA8
HSPA9 HSPD1 IDH3G MDM2 NDUFB4 NDUFS4 NRF1 OTC PINK1 PPHLN1 PRKN PTN RACK1 RNF144B RPS27A SARM1 SFXN1 SFXN3 SLC25A3 SLC25A4 SRSF1 TIMM17B TIMM22 TIMM23 TOMM22
TOMM40 TOMM5 TOMM6 TOMM7 TOMM70 TRAF6 UBC UCP1 VDAC1

Gene set: TOMM20
translocase of outer mitochondrial membrane 20 homolog (yeast).  (NCBI Entrez Gene Database, 9804)
Link: http://www.ncbi.nlm.nih.gov/gene/9804
